interleukin-1 type II receptor antagonist activity
Macaca mulatta, Gene Ontology annotations

Blocks the binding of interleukin-1 to interleukin-1 type II receptors.

Identifier: GO:0045353
Synonyms: IL-1ra type II
Parent terms: is a interleukin-1 receptor antagonist activity
Aspect: molecular function
Evidence codes: IEA electronic annotation

Genes annotated directly (1):
- IL1RN (interleukin 1 receptor antagonist): enables, IEA
